FGFR1 ligand binding and activation
Homo sapiens, miEAA, miRPathDB Reactome mature

microRNAs (5):
hsa-miR-140-5p hsa-miR-433-3p hsa-miR-4643 hsa-miR-503-5p hsa-miR-7109-3p
